GO term: branched-chain amino acid biosynthetic process
Species: Homo sapiens
Database: Gene Ontology annotations
Description: The chemical reactions and pathways resulting in the formation of amino acids containing a branched carbon skeleton, comprising isoleucine, leucine and valine.
Identifier: GO:0009082
Synonyms: branched chain family amino acid anabolism; branched chain family amino acid biosynthesis; branched chain family amino acid biosynthetic process; branched chain family amino acid formation; branched chain family amino acid synthesis
Parent terms: is a branched-chain amino acid metabolic process; is a carboxylic acid biosynthetic process
Aspect: biological process
Evidence codes: IEA electronic annotation; TAS traceable author statement

Genes annotated directly (2):
- BCAT2 (branched chain amino acid transaminase 2): involved in, TAS PMID:8702755; IEA
- BCAT1 (branched chain amino acid transaminase 1): involved in, TAS PMID:6933702; IEA
